Gene list: regulation of nuclear receptor-mediated glucocorticoid signaling pathway
Species: Homo sapiens
Database: Harmonizome dataset GO Biological Process Annotations 2025
Link: http://amigo.geneontology.org/amigo/term/GO:2000322
Set type: biological process
Association: gene-biological process associations from curated gene annotations
Measurement: association by literature curation

Genes (7):
- BMAL1 (basic helix-loop-helix ARNT like 1)
- CLOCK (clock circadian regulator)
- CRY1 (cryptochrome circadian regulator 1)
- CRY2 (cryptochrome circadian regulator 2)
- LMO3 (LIM domain only 3)
- PER1 (period circadian regulator 1)
- PHB1 (prohibitin 1)
